microRNA set: Reep5
Species: Mus musculus
Database: miEAA, NPInter mature

microRNAs (6):
- mmu-miR-330-3p
- mmu-miR-694
- mmu-miR-181b-5p
- mmu-miR-181d-5p
- mmu-miR-374c-5p
- mmu-miR-700-3p
